Organism: Xenopus laevis
Source: Alliance of Genome Resources disease annotations
Evidence codes: IEA electronic annotation

Associated genes (1):
- wdr35.S (WD repeat domain 35 S homeolog): implicated via orthology, IEA based on WDR35 (Hsa)

Disease: cranioectodermal dysplasia 2
A cranioectodermal dysplasia that has material basis in compound heterozygous mutation in the WDR35 gene on chromosome 2p24.
Identifier: DOID:0080804
Synonyms: CED2
Parent terms: is a cranioectodermal dysplasia
